abnormal energy homeostasis
Mus musculus (genes given as human orthologs), Harmonizome dataset MPO Gene-Phenotype Associations

any anomaly in the process involved in the balance between food intake (energy input) and energy expenditure (Mammalian Phenotype Ontology, MP_0005448)

Link: http://www.informatics.jax.org/searches/Phat.cgi?id=MP:0005448
Set type: phenotype
Association: gene-phenotype associations from phenotyping studies of knockout mice
Measurement: association by various assays depending on phenotype

Genes (208):
LRP6, NR1H4, LCLAT1, GPR26, MARK3, PRCP, ARRDC3, RCAN2, ACACB, DLG4, IL18, LTA, ITPRID2, FABP5, EPM2A, INPPL1, NPY1R, ADIPOQ, HNF1A, USH1C, PCSK1, MARK4, INS, COL1A1, GDF3,
SLC30A8, RLN3, KDM3A, ADIPOR2, NPY6RP, BGLAP, LIPE, SERPINE1, PNRC2, SIRT1, CACNA1B, MAPK8, CEACAM1, SLC27A5, UCP1, DDIT3, MARK2, AEBP1, PPARD, PDE10A, CRTC1, INPP5K, MIR378A, SDC3, DGAT1,
BCAT2, BCO1, HDC, POMC, IRS2, CIDEC, AGRP, NPY5R, OMA1, CPE, GDF15, FFAR4, ESR1, NSUN2, GPSM1, SCD, GPR21, KMT5B, LEPR, PEDS1, CAMKK2, NPY2R, CAV1, TLR2, RAD18,
MYO7A, CBX1, SIM1, OSMR, DNASE1L2, MC4R, GHSR, MOGAT2, GPR12, DDI2, PRKAB1, TNIK, HRH3, WDR47, CHD7, CRBN, SAMD4A, CCKBR, MCHR1, CPAP, MYSM1, UBB, GATM, DLG2, PTPN1,
PRKAR2B, ANKS1B, FABP2, MTM1, TRPV1, CNOT3, FOXO1, GPR50, CTF1, ANKRD26, AKAP9, NPBWR1, KLB, AKT1, LGALS12, NEGR1, DUSP1, COL5A3, TLR5, ADIPOR1, CBL, TMPRSS15, CARTPT, CDH23, FTO,
BAZ1B, KCNA3, HTR2C, ADRA1B, RMI1, FOXP2, CREBBP, BSCL2, KCNJ11, AGTR2, RETREG3, PRLH, ACOT11, MBOAT4, FOXS1, AKT2, HMGA2, PTGS2, PLIN1, CACNA1G, TBC1D1, BBS12, NOCT, HNF4G, HADH,
PNLIP, SIRT3, CRTC3, PPARGC1A, SLC25A21, PLIN2, CLOCK, PITX3, CEBPA, NCOA3, TBC1D4, SLC16A1, CCDC7, NCOR2, UBE3B, NMUR2, MC3R, SLC38A10, NR2C2, MAPK13, C3, SIK3, PPARG, GALP, AHSG,
ESRRA, MYO6, SLC13A5, NCOR1, FFAR3, CSF2, PRKAB2, ZC3HC1, SRA1, RGPD1, SERTAD2, MMP19, DBN1, AHNAK, NPC1L1, MFSD2A, CERS6, SGMS2, CCL13, ARID5B, SLC25A25, TNF, APOC3, POU4F3, SOCS3,
PASK, PPARA, TYK2, CNR1, ACER1, ABCG1, RAPGEF3, AK1
